Gene set: HP_NEURAL_TUBE_DEFECT
Species: Homo sapiens
Database: MSigDB 2026.2.Hs, Human Phenotype Ontology
Description: Neural tube defect. A neural tube defect arises when the neural tube, the embryonic precursor of the brain and spinal cord, fails to close during neurulation. The cranial region (anencephaly) or the low spine (open spina bifida; myelomeningocele) are most commonly affected although, in the severe NTD craniorachischisis, almost the entire neural tube remains open, from midbrain to low spine. [https://orcid.org/0000-0002-0736-9199, PMID:19808787]
Exact source: HP:0045005

Members (319):
ABCD1, ACTB, AHI1, AIPL1, ALG3, ALMS1, ALX1, ALX3, ALX4, AMER1, ARHGAP31, ARID1B, ARL13B, ARL3, ARMC9, ARPC4, ARSB, ARVCF, ATP6V1B2, B3GALNT2, B3GLCT, B4GAT1, B9D1, B9D2, BAZ1B,
BICD2, BMP2, BMPER, BMS1, BRAF, BRCA1, BRCA2, BRIP1, BTD, BUD23, C2CD3, CABP4, CBY1, CC2D2A, CCBE1, CCNQ, CDH1, CDK13, CDON, CEP104, CEP120, CEP290, CEP41, CEP55, CHN1,
CHRNG, CLIP2, COL18A1, COL2A1, COLEC10, COLEC11, COMT, CPLANE1, CRB1, CREBBP, CRIPTO, CRPPA, CRX, CSPP1, CTNNB1, CUL7, CYP26B1, CYP27A1, DACT1, DARS1, DHRS3, DISP1, DKK1, DLK1, DLL1,
DLL3, DLL4, DNAJC30, DOCK6, DRG1, EBF3, EFEMP2, EIF4H, ELN, EOGT, EP300, ERCC4, ESAM, ESCO2, EXT1, EXT2, FAAP100, FANCA, FANCB, FANCC, FANCD2, FANCE, FANCF, FANCG, FANCI,
FANCL, FANCM, FGF8, FGFR1, FGFR3, FIBP, FILIP1, FKBP6, FKRP, FKTN, FLI1, FLNA, FLNB, FLVCR2, FOXH1, FOXI3, FRAS1, FREM2, FUZ, GALNS, GAS1, GDF3, GDF6, GJA1, GLB1,
GLI2, GLI3, GMPPB, GNPTAB, GP1BB, GPKOW, GRIP1, GTF2I, GTF2IRD1, GTF2IRD2, GUCY2D, H19, HAAO, HES7, HIRA, HMX1, HNRNPK, HOXD13, HRAS, HSPG2, HYLS1, IFT140, IFT74, IGF2, IMPDH1,
INPP5E, IQCB1, IRF6, ITGB4, JMJD1C, KATNIP, KCNH1, KCNJ13, KCNQ1OT1, KIAA0586, KIAA0753, KIF22, KIF7, LAMB1, LARGE1, LCA5, LFNG, LIMK1, LMX1B, LRAT, LSM7, MAD2L2, MAFB, MAP3K7, MASP1,
MEG3, MEOX1, MESP2, METTL27, MKS1, MSX2, MTHFD1, MTHFR, MTR, MTRR, MYH3, NAXE, NCF1, NDE1, NEK9, NF1, NF2, NMNAT1, NODAL, NOTCH1, NOTCH2NLC, NOTCH3, NPHP1, NR6A1, NSD1,
NUAK2, OFD1, OTX2, PAK2, PALB2, PAX3, PCYT1A, PDE6D, PHGDH, PIBF1, PIK3CA, PLCH1, PLEC, POLA1, POLR1B, POLR1C, POLR1D, POMGNT1, POMK, POMT1, POMT2, PORCN, PRPH2, PSAT1, PSMD12,
PTCH1, PTDSS1, PTPN11, PUF60, RAB23, RAD51, RAD51C, RAF1, RASA1, RBM8A, RBPJ, RD3, RDH12, RECQL4, RFC2, RFWD3, RIPPLY2, RMRP, RORA, RPE65, RPGRIP1, RPGRIP1L, RPS19, RREB1, RTL1,
RUNX2, RXYLT1, SALL4, SC5D, SCAF4, SEC24C, SETBP1, SF3B2, SHH, SIN3A, SIX3, SLC25A19, SLC26A2, SLX4, SMC1A, SMO, SNRPB, SOX9, SPATA7, SRRM2, STAG2, STIL, STX1A, SUFU, SUPT16H,
TBC1D24, TBC1D32, TBL2, TBX1, TBX15, TBX6, TBXT, TCOF1, TCTN1, TCTN2, TCTN3, TGIF1, TMEM107, TMEM138, TMEM216, TMEM218, TMEM231, TMEM237, TMEM270, TMEM67, TMTC3, TOGARAM1, TRIM36, TUBB4B, TULP1,
TXNDC15, UBA2, UBE2T, UFD1, USP45, VANGL1, VANGL2, VPS37D, VSX1, WBP11, WDR81, WNT7A, XRCC2, ZIC1, ZIC2, ZIC3, ZIC4, ZNF423, ZSWIM6
